GO term: UMP salvage
Species: Danio rerio
Database: Gene Ontology annotations
Description: Any process which produces UMP, uridine monophosphate, from derivatives of it (e.g. cytidine, uridine, cytosine) without de novo synthesis.
Identifier: GO:0044206
Synonyms: UMP biosynthesis via nucleoside salvage pathway; UMP biosynthetic process via nucleoside salvage pathway
Parent terms: is a UMP biosynthetic process; is a pyrimidine ribonucleotide salvage
Aspect: biological process
Evidence codes: IEA electronic annotation; ISS sequence or structural similarity

Genes annotated directly (3):
- uck1 (uridine-cytidine kinase 1): involved in, ISS; IEA
- uck2a (uridine-cytidine kinase 2a): involved in, ISS; IEA
- uck2b (uridine-cytidine kinase 2b): involved in, ISS; IEA

Genes annotated directly: involved in, IEA (4):
- si:ch211-243j20.2 (si:ch211-243j20.2)
- uckl1a (uridine-cytidine kinase 1-like 1a)
- uckl1b (uridine-cytidine kinase 1-like 1b)
- upp1 (uridine phosphorylase 1)
